# ML130 Analog

Organism: Homo sapiens
Source: Probes & Drugs

Targets (4):
- CXCL8 (C-X-C motif chemokine ligand 8): cellular pActivity 5.84
- NOD2 (nucleotide binding oligomerization domain containing 2): biochemical pActivity 4.71; cellular pActivity 4.7
- NOD1 (nucleotide binding oligomerization domain containing 1): biochemical pActivity 6.31; cellular pActivity 7.05
- ALDH3A1 (aldehyde dehydrogenase 3 family member A1): biochemical pActivity 5.92
